# coronary vasculature morphogenesis (GO:0060977)

Organism: Mus musculus
Source: miEAA, GO Annotations indirect mature

microRNAs (10):
- mmu-miR-3069-3p
- mmu-miR-9-5p
- mmu-miR-340-5p
- mmu-miR-378a-3p
- mmu-miR-3095-3p
- mmu-let-7b-5p
- mmu-miR-21a-5p
- mmu-miR-1199-5p
- mmu-miR-370-3p
- mmu-miR-181a-5p
